# Dermatographia

Organism: Homo sapiens
Source: Harmonizome dataset DISEASES Text-mining Gene-Disease Association Evidence Scores 2025
Set type: disease
Association: gene-disease associations from automated text-mining of biomedical literature
Measurement: association by text-mining

An urticaria induced by stroking of the skin. (Human Disease Ontology, DOID_743)

Genes (72):
- MRGPRX2 (MAS related GPR family member X2)
- ENPP3 (ectonucleotide pyrophosphatase/phosphodiesterase 3)
- SERPING1 (serpin family G member 1)
- FCER1A (Fc epsilon receptor Ia)
- TPO (thyroid peroxidase)
- SIGLEC8 (sialic acid binding Ig like lectin 8)
- IL5 (interleukin 5)
- TAC1 (tachykinin precursor 1)
- IL31 (interleukin 31)
- ARMCX2 (armadillo repeat containing X-linked 2)
- IL13 (interleukin 13)
- HRH1 (histamine receptor H1)
- KNG1 (kininogen 1)
- CD63 (CD63 molecule)
- CRP (C-reactive protein)
- ADGRE2 (adhesion G protein-coupled receptor E2)
- CMA1 (chymase 1)
- FIP1L1 (factor interacting with PAPOLA and CPSF1)
- IL4 (interleukin 4)
- KIT (KIT proto-oncogene, receptor tyrosine kinase)
- FLG (filaggrin)
- KITLG (KIT ligand)
- PRG2 (proteoglycan 2, pro eosinophil major basic protein)
- RNASE3 (ribonuclease A family member 3)
- IL33 (interleukin 33)
- TNF (tumor necrosis factor)
- ACE (angiotensin I converting enzyme)
- TSLP (thymic stromal lymphopoietin)
- GHITM (growth hormone inducible transmembrane protein)
- TG (thyroglobulin)
- COPS7A (COP9 signalosome subunit 7A)
- IL6 (interleukin 6)
- RNASE2 (ribonuclease A family member 2)
- IL4R (interleukin 4 receptor)
- FLG2 (filaggrin 2)
- SORD (sorbitol dehydrogenase)
- CD4 (CD4 molecule)
- IL24 (interleukin 24)
- TPT1 (tumor protein, translationally-controlled 1)
- CYSLTR1 (cysteinyl leukotriene receptor 1)
- NLRP3 (NLR family pyrin domain containing 3)
- CCR3 (C-C motif chemokine receptor 3)
- BLMH (bleomycin hydrolase)
- ZRANB3 (zinc finger RANBP2-type containing 3)
- IL3 (interleukin 3)
- IL1B (interleukin 1 beta)
- PDCL (phosducin like)
- ALK (ALK receptor tyrosine kinase)
- IL5RA (interleukin 5 receptor subunit alpha)
- PTGDR2 (prostaglandin D2 receptor 2)
- PFN4 (profilin family member 4)
- PFN3 (profilin 3)
- ETFA (electron transfer flavoprotein subunit alpha)
- RBBP8NL (RBBP8 N-terminal like)
- HRH4 (histamine receptor H4)
- VIP (vasoactive intestinal peptide)
- IL1A (interleukin 1 alpha)
- CNOT11 (CCR4-NOT transcription complex subunit 11)
- NGF (nerve growth factor)
- DST (dystonin)
- SUPT16H (SPT16 homolog, facilitates chromatin remodeling subunit)
- LCE2C (late cornified envelope 2C)
- AOC1 (amine oxidase copper containing 1)
- LELP1 (late cornified envelope like proline rich 1)
- IFNG (interferon gamma)
- ATP12A (ATPase H+/K+ transporting non-gastric alpha2 subunit)
- ATP4A (ATPase H+/K+ transporting subunit alpha)
- CD2 (CD2 molecule)
- SPRR4 (small proline rich protein 4)
- IL17A (interleukin 17A)
- IL10 (interleukin 10)
- CLIP4 (CAP-Gly domain containing linker protein family member 4)
